microRNA set: SLFN5
Species: Homo sapiens
Database: miEAA, miRTarBase mature

microRNAs (35):
hsa-miR-100-3p, hsa-miR-1178-3p, hsa-miR-1250-3p, hsa-miR-127-5p, hsa-miR-146a-3p, hsa-miR-153-5p, hsa-miR-301a-5p, hsa-miR-301b-5p, hsa-miR-30a-5p, hsa-miR-30b-5p, hsa-miR-30c-5p, hsa-miR-30d-5p, hsa-miR-30e-5p, hsa-miR-3121-5p, hsa-miR-335-5p, hsa-miR-3613-3p, hsa-miR-3672, hsa-miR-3921, hsa-miR-4286, hsa-miR-4635, hsa-miR-4639-3p, hsa-miR-4653-5p, hsa-miR-4682, hsa-miR-4783-5p, hsa-miR-4786-5p,
hsa-miR-627-5p, hsa-miR-6767-3p, hsa-miR-6771-3p, hsa-miR-6777-3p, hsa-miR-6847-3p, hsa-miR-6864-3p, hsa-miR-769-5p, hsa-miR-7843-3p, hsa-miR-8485, hsa-miR-924
